# actin

Organism: Homo sapiens
Source: Harmonizome dataset GeneRIF Biological Term Annotations
Set type: biological term
Association: gene-biological term associations from literature-supported statements describing functions of genes
Measurement: association by literature curation

Genes (749):
ARL13B, RAPGEF1, PLG, ACTB, LNPEP, INPP5D, PLAU, MYL4, ANXA8, PKP2, EPB41, TCF3, NPHS2, SMAD3, TPT1, ZYX, MAPK14, FLII, MIR181C, AJUBA, DAAM1, GSK3B, PIK3R3, PPARG, SNAI1,
RHOF, CFTR, ARHGAP32, TNF, DIXDC1, JAG1, TMOD1, FLNC, MYO1B, CD47, ARPC5, TEC, ABCB1, WAS, PHACTR1, MIR181A1, STARD3, DNM2, FMNL2, SUMO2, CD44, GNRHR, ATP2B4, TERT, ACTN4,
FXYD5, DIAPH1, PTGER4, ITGA4, BCR, GSN, KIF3B, LOX, BAZ1B, DSG3, YY1, ATF3, MRC2, SH2B1, ITK, PFN1, CCN1, ELMOD3, PIK3CG, ORAI1, KAT2B, BST2, BCAR3, SPTB, HSPA1A,
GAPDH, NEDD4, PLA2G4A, TMSB10, ETV5, EEF1A1, CALD1, SPHK1, AIF1, MIR224, BCL2, NF1, YWHAQ, ACTN1, RAN, EZH2, MAP1B, CTTN, NCKAP1L, MAPK3, S1PR1, HSPB1, CD4, KIR2DL1, MYO1A,
ID2, RHOU, PPP3CA, KDR, PTPN11, NEDD9, PIP5K1B, GRIN2B, ST14, PXN, MAGI1, SLIT2, CSF2, CD28, GKN1, MSN, DISC1, STARD13, RIN1, PKHD1, AFAP1L1, HOXB6, GNAQ, FLNB, KCNMA1,
PRKD1, ACTC1, CDC42, PRKCZ, TRPC6, SMG9, NPHS1, P2RY2, TES, SPATA13, ALDH1L1, WASF3, DNM1, LRRK2, WASF2, MICAL2, STK35, ADAM12, ARHGAP35, NOTCH4, TNFRSF6B, CYTH2, MYO1C, PDIA3, ARF6,
PTPN6, FSCN2, MUC4, LIMK2, NOD2, TNIK, TP53, ARHGEF15, LYN, HGF, PTGER3, GC, TXNRD1, PDLIM7, GULP1, PECAM1, SEPTIN2, GMFG, HOXB1, TM4SF5, SLC4A1, CADM1, PLEKHG5, HSPB2, DSP,
GEM, MYLK, ICAM1, BIN3, REST, PACSIN2, CD9, RHOQ, NCKIPSD, AGER, TRPV4, MYO6, CLRN1, MMP9, ARFGEF2, WASHC1, NKX3-1, SDCBP, TPM1, ARHGEF4, CDKN1B, HOXB3, WTIP, CD2, FRG1,
PLEKHG4, ITGB1, NOD1, HTR2C, AR, NOSIP, SELENBP1, NREP, TJP1, PAK4, PHPT1, NCK2, TXN, EDNRB, ITGA6, VEGFA, MYRIP, ABL1, ACTG2, SRY, GOLPH3, TYROBP, PPP1R18, GIT2, ATP2C1,
ITGA2B, PLEKHA1, RAB35, INS, CDH5, CAMK2D, HOXB2, ABLIM3, MAPT, HBB, NUTF2, OCRL, SP3, FLNA, BLOC1S1, WASH6P, CXCL11, GMIP, REN, CSF1, CXCL12, GRAP2, MTSS1, GNA13, PDLIM4,
CDKN1C, PELO, MACF1, ARHGEF2, IL18, SWAP70, IL6, CAP1, TIAM2, MYO5A, BAIAP2, ALCAM, USP6, RAC1, DTNA, THBS1, CDH1, ARID1B, S100A4, SKAP2, ITGAV, EDN1, ABI1, EDNRA, TPM2,
GPLD1, MARK2, BCAR1, EGFR, DAPK3, TMSB4X, PLEC, MCF2, SLC2A1, SRC, UBXN11, RAP1B, AFAP1, RICTOR, NFE2L2, CCP110, KCNE1, ITPRID2, OSBPL3, PLCE1, DBN1, FRMPD4, DLC1, HNRNPU, PREX1,
ADAMTS13, CHUK, EPS8, CFL2, HEPACAM, BCL2L11, PLD2, XPO6, TNNI3, PFN2, MYH10, COMP, NOX1, KLF6, RHOB, CAPG, SRPX, AKAP9, CD99, RNF5, CSF3, SPP1, TIAM1, CSRP3, PSD3,
NEDD8, AQP9, BDKRB2, SYNPO, SERPINB2, SERPINE1, CYB5R3, MUC5AC, COBL, DIAPH3, BECN1, IL1B, CCR5, NAA10, GRM5, MIR205, MYL12B, ITGAL, RAC2, DAPK1, VIL1, APBB1, ADM2, CDH13, DNMBP,
TSLP, FYB1, RAB27A, BRK1, MARCKS, BAG3, IQSEC1, WASF1, WHAMM, ARRB2, ACE2, LASP1, P2RY12, RND3, CLTC, SNAI2, LCK, ATXN2, PLEK, CAPZA1, HIP1, CALM1, ARHGEF7, SELP, MLPH,
CD244, ARPC2, PRDX4, ANXA6, RELA, EGF, NPHP1, CAMP, MAP3K20, ARHGAP44, MYL2, MYO9A, PALLD, PLAT, BBS4, AMOTL1, TRAF6, ESR1, WIPF2, SNRPE, DGKZ, DYNLL1, SH2D2A, LPP, GBP1,
GJB6, S100A10, PPP1R12A, SYTL1, HIP1R, PI4K2A, ITGB3, SH3PXD2B, GJB2, PIAS4, CCDC88A, MET, PTK2B, FHOD1, VIM, CXCL9, SNX9, RND1, MISP, NEWENTRY, XRCC6, ADORA2A, DBNL, KANK1, CSNK2A1,
F2, ACTN3, HDAC8, ATP6V1C1, NOSTRIN, IGSF8, TNNC1, SPHK2, SPTAN1, PHB1, DEFB4A, SPIRE1, ACTA2, CAV2, GJA1, NEB, NPHP4, NCF4, MYBPC3, FERMT1, FES, MYO10, ESPN, FSCN1, PRDX1,
CRTC2, PIK3R1, JMY, RBMY1A1, CRK, INF2, CLTA, TNK2, KCNA2, TIMP2, PDE3A, MYH11, PKD2, FNBP1L, PTEN, ACTA1, RAB11FIP3, AQP2, OCLN, LATS1, CYTH1, SS18, EIF3G, TNC, SMTN,
EXOC7, ITSN2, TRIP10, PI4KB, STK11, DYNLRB1, ALKBH4, BIRC2, MYH2, RAP1A, PFN4, PLEK2, LMOD1, MYO5B, RAPGEF3, SPARC, RHOA, MYH9, FOXL2, TGFB1, MAPK1, TBCK, FGD4, PPM1F, PHACTR3,
AKAP12, ARHGEF11, RAPGEF4, CLIC5, RDX, BLOC1S2, MTOR, RND2, PLEKHO1, FNBP1, TMSB15A, CCL2, NCK1, RHOD, MT2A, ITGAM, RASIP1, CDK1, TWF1, MIR584, LCP2, PGR, FCER1A, FHOD3, CTSL,
ACTG1, TGM2, PRM2, ERBB2, SMARCA4, ELAVL1, ITGB4, ACTBL2, ACTR2, CORO1A, LIMK1, PRKAA1, IKBKG, DSTN, WASL, SYNE1, SNCA, CNN1, TTN, LCP1, DOCK1, SYK, SRXN1, UTRN, RNF6,
AMOT, PAK1, VAV1, HAX1, PPP1R9B, LIMA1, RAF1, LGALS1, ELP3, ALDOA, PHACTR4, ANTXR1, PSTPIP1, NF2, AHNAK, EMD, EVL, CAV1, USP6NL, CFL1, CD2AP, MYOC, MIR181B1, DMD, FILIP1,
MYL1, SUMO3, KCNQ1, CCNB1, ADD1, GP1BA, PTGFRN, SDC2, BAIAP2L1, GOLGA4, NOTCH2, GNAI1, CD151, ACTR3, INPPL1, DENND1C, TMBIM6, TAGLN, CTNNB1, MICAL1, MYH4, KIRREL1, GCSAM, NHS, ILK,
RAD51, PAK2, PSENEN, ARHGEF5, TERF2IP, RAPH1, JUNB, PIK3CA, RBPJ, RIGI, PIK3CB, TLR4, GMDS, CCN3, DOCK8, WIPF1, CCN2, LMNA, RUVBL1, ITSN1, ELMO1, TUBG1, PRKCE, ARHGEF17, HTT,
DUOXA1, GP6, EZR, GCG, HEY1, FMNL1, SRGAP2, HSPA1B, TNNT2, SDC4, PLD1, TREML1, CD81, MAGED1, MAPRE1, MBP, SEMA3A, MAPK11, CNN3, SRGAP3, EHD2, ABCA1, CYBB, CXCR4, SOCS7,
HSPG2, ARHGEF25, RHOJ, UCHL1, PLAUR, KLF2, HCLS1, DAPP1, FLOT2, SDK1, PLEKHG2, ID1, NOTCH3, ACTRT2, CD36, HSPB6, RAP2A, SELPLG, PKP4, CDK2, ACTRT1, MKKS, MIR181D, SSH1, IFT54,
IQGAP1, CBL, PDXP, VASP, S100A7, TGFBR3, CD82, CASR, VCL, PKD1, ITGA2, ASB2, PARVB, MAPKAPK2, NOTCH1, PRKCA, TRIP6, MYO3A, ARHGAP1, RIC8A, DNAJA3, SLC7A6, PTPA, SMAD2, NFKB1,
YWHAE, AKT1, ROCK2, ROCK1, TREM2, RAB11FIP1, SCGB1A1, ARHGEF6, TMOD3, CXCL8, CSNK1A1, CLEC1B, ITGB2, EHBP1, TLN1, KIF23, PTPN20, SOX18, ECSCR, TBXA2R, FN1, RAB5A, PDLIM1, CCNA1, FAS,
DOCK4, CCR6, SYNJ2, NHERF1, CUL3, POLRMT, PTK2, CALCOCO2, AGAP1, MIR200C, SPTBN5, MYO18A, LRFN4, ANXA2, CTNNA1, IKBKB, HEY2, NOS3, CDK14, BTK, MRTFA, ABI2, CCL20, RAB11A
